proximal convoluted tubule development
Danio rerio, ZFIN single-gene phenotypes, by affected structure or process

The process whose specific outcome is the progression of the proximal convoluted tubule over time, from its formation to the mature structure. The proximal convoluted tubule is the most proximal portion of the proximal tubule and extends from the glomerular capsule to the proximal straight tubule.

Identifier: GO:0072019
Parent terms: is a nephron tubule development; part of proximal tubule development
Aspect: biological process

Genes whose perturbation gives this phenotype (5):
- tnnt2a (troponin T type 2a (cardiac)): (arrested) sqet11Et + MO1-tnnt2a ZDB-PUB-090112-10; (arrested) sqet33D10Et + MO1-tnnt2a (AB) ZDB-PUB-090112-10
- usp38 (ubiquitin specific peptidase 38): (decreased occurrence) AB/EKW + CRISPR2-usp38 ZDB-PUB-191115-2
- ift88 (intraflagellar transport 88 homolog): (arrested) sqet33D10Et + MO2-ift88 (AB) ZDB-PUB-090112-10
- bbs4 (Bardet-Biedl syndrome 4): (decreased occurrence) AB/EKW + MO4-bbs4 ZDB-PUB-191115-2; (decreased occurrence) AB/EKW + CRISPR2-bbs4 ZDB-PUB-191115-2
- pkd2 (polycystic kidney disease 2): (arrested) sqet33D10Et + MO7-pkd2 (AB) ZDB-PUB-090112-10
